Phenotype: normal chromatin silencing at subtelomere
Species: Schizosaccharomyces pombe
Database: PomBase single-locus phenotype annotations
Description: A transcription regulation phenotype observed in the vegetative growth phase of the life cycle in which chromatin silencing in subtelomeric regions is normal (i.e. indistinguishable from wild type). Chromatin silencing is the observed effect of processes that repress transcription in a region of the genome that is normally assembled into heterochromatin.
Identifier: FYPO:0003555
Synonyms: normal chromatin silencing at subtelomere during vegetative growth
Parent terms: is a normal chromatin silencing

Genes whose perturbation gives this phenotype (40):
- dcr1 (dicer): dcr1delta (deletion, reporter gene assay) PMID:38048463; dcr1delta (deletion, transcript expression level) PMID:20211136
- caf16 (CCR4-Not complex subunit Caf16): caf16delta (deletion, quantitative PCR) PMID:28404620
- nse5 (Smc5-6 complex non-SMC subunit Nse5): nse5delta (deletion, transcript expression level) PMID:21215368
- res2 (MBF transcription factor complex subunit Res2): res2delta (deletion, quantitative PCR) PMID:34731638
- spp1 (DNA primase catalytic subunit Spp1): spp1-9 (unknown, Not assayed or wild type, reporter gene assay) PMID:12697806
- wee1 (protein kinase Wee1): wee1delta (deletion, transcript expression level) PMID:21215368
- pdp3 (PWWP domain-containing protein): pdp3delta (deletion, transcript expression level) PMID:21215368
- lem2 (LEM domain nuclear inner membrane protein Heh1/Lem2): lem2deltaN (partial_amino_acid_deletion, Not assayed or wild type, transcript expression level) PMID:26744419
- pof8 (LARP7 family RNA-binding protein Pof8/Lar7): pof8-R343A (amino_acid_mutation, Not assayed or wild type, quantitative PCR) PMID:29422503; pof8-[delta390-402] (partial_amino_acid_deletion, Not assayed or wild type, quantitative PCR) PMID:29422503; pof8-Y330A (amino_acid_mutation, Not assayed or wild type, quantitative PCR) PMID:29422503; 2 more
- pku70 (Ku domain protein Pku70): pku70delta (deletion, reporter gene assay) PMID:11226171
- mcl1 (DNA polymerase alpha accessory factor Mcl1): mcl1delta (deletion, reporter gene assay) PMID:16997270
- sim3 (CENP-A chaperone, NASP family, Sim3): sim3-143 (amino_acid_mutation, Not assayed or wild type, reporter gene assay) PMID:18158900; sim3-205 (amino_acid_mutation, Not assayed or wild type, reporter gene assay) PMID:18158900
- rsc1 (RSC complex bromodomain subunit Rsc1): rsc1delta (deletion, transcript expression level) PMID:21215368
- ccr4 (CCR4-Not complex subunit Ccr4): ccr4delta (deletion, reporter gene assay) PMID:37279920; ccr4delta (deletion, quantitative PCR) PMID:37279920
- poz1 (protein Poz1): poz1-E158R (amino_acid_mutation, Not assayed or wild type, reporter gene assay) PMID:24240238; poz1-I162R (amino_acid_mutation, Not assayed or wild type, reporter gene assay) PMID:24240238
- rap1 (telomere-binding protein Rap1): rap1-cDNA (partial_nucleotide_deletion, Not assayed or wild type, reporter gene assay) PMID:25245948
- rcd1 (CCR4-NOT complex subunit Rcd1): rcd1delta (deletion, quantitative PCR) PMID:28404620; rcd1delta (deletion, reporter gene assay) PMID:37279920; rcd1delta (deletion, quantitative PCR) PMID:37279920
- spd1 (ribonucleotide reductase (RNR) inhibitor): spd1delta (deletion, reporter gene assay) PMID:21215368
- rfp1 (SUMO-targeted ubiquitin-protein ligase subunit Rfp1): rfp1delta (deletion, transcript expression level) PMID:21215368
- rad3 (ATR checkpoint kinase Rad3): rad3delta (deletion, reporter gene assay) PMID:11226171
- stc1 (CLRC complex-Argonaute linker protein Stc1): stc1delta (deletion, transcript expression level) PMID:20211136
- not3 (CCR4-Not complex subunit Not3/5): not3delta (deletion, reporter gene assay) PMID:37279920; not3delta (deletion, quantitative PCR) PMID:37279920
- teb1 (Myb family telomere binding protein): teb1-1 (amino_acid_mutation, Not assayed or wild type, cell growth assay) PMID:23314747
- lig4 (DNA repair ligase Lig4): lig4delta (deletion, reporter gene assay) PMID:11226171
- pcf1 (histone H3-H4 chaperone, CAF assembly factor (CAF-1) complex subunit A Pcf1): pcf1delta (deletion, cell growth assay) PMID:18761674
- mto1 (gamma tubulin complex linker Mto1): mto1delta (deletion, transcript expression level) PMID:21215368
- pst1 (Clr6 I prime and Rpd3L histone deacetylase complex subunit Pst1): pst1-1 (partial_amino_acid_deletion, Not assayed or wild type, cell growth assay) PMID:12526748
- hsp90 (Hsp90 chaperone): hsp90-A4 (amino_acid_mutation, Not assayed or wild type, quantitative PCR) PMID:29866182
- spc34 (DASH complex subunit Spc34): spc34delta (deletion, transcript expression level) PMID:21215368
- pht1 (histone H2A.Z-like protein Pht1): pht1delta (deletion, transcript expression level) PMID:24957674
- pli1 (SUMO E3 ligase Pli1): pli1delta (deletion, transcript expression level) PMID:21215368
- alp14 (microtubule polymerase alp14): alp14delta (deletion, transcript expression level) PMID:21215368
- mre11 (Mre11 nuclease): mre11delta (deletion, reporter gene assay) PMID:11226171
- spp2 (DNA primase large subunit Spp2): spp2-9 (unknown, Not assayed or wild type, reporter gene assay) PMID:12697806
- ers1 (RNA-silencing factor Ers1): ers1delta (deletion, reporter gene assay) PMID:18658154
- xap5 (splicing factor, xap-5-like protein): xap5delta (deletion, transcript expression level) PMID:24957674
- pob3 (histone H2A-H2B chaperone, FACT complex subunit Pob3): pob3delta (deletion, reporter gene assay) PMID:17614284
- chp1 (heterochromatin (HP1) family chromodomain protein Chp1): chp1delta (deletion, transcript expression level) PMID:19111658
- clr6 (class 1 histone deacetylase Clr6): clr6-1 (amino_acid_mutation, Not assayed or wild type, reporter gene assay) PMID:9755190
- not2 (CCR4-Not complex subunit Not2): not2delta (deletion, quantitative PCR) PMID:28404620; not2delta (deletion, quantitative PCR) PMID:37279920; not2delta (deletion, reporter gene assay) PMID:37279920
